Organism: Homo sapiens
Source: Enrichr library Jensen DISEASES
Set type: genes associated with a disease
Resource: http://diseases.jensenlab.org/

Genes (15):
- SDHB (succinate dehydrogenase complex iron sulfur subunit B)
- TFE3 (transcription factor binding to IGHM enhancer 3)
- TFEB (transcription factor EB)
- CDH16 (cadherin 16)
- SLC49A4 (solute carrier family 49 member 4)
- CDH6 (cadherin 6)
- KDM5C (lysine demethylase 5C)
- ELOC (elongin C)
- MITF (melanocyte inducing transcription factor)
- MLANA (melan-A)
- CLDN8 (claudin 8)
- IFNA10 (interferon alpha 10)
- PRCC (proline rich mitotic checkpoint control factor)
- AMACR (alpha-methylacyl-CoA racemase)
- PBRM1 (polybromo 1)

Gene list: Renal cell carcinoma
